Organism: Homo sapiens
Source: miEAA, miRTarBase mature

microRNAs (11):
- hsa-miR-4693-3p
- hsa-miR-641
- hsa-miR-3200-5p
- hsa-miR-4251
- hsa-miR-3617-5p
- hsa-miR-6761-5p
- hsa-miR-6765-5p
- hsa-miR-1827
- hsa-miR-1304-5p
- hsa-miR-4329
- hsa-miR-335-5p

microRNA set: KLHL32
